# ESRRA (estrogen related receptor alpha)

Organism: Homo sapiens
Source: ChEA3 tissue library, liver
Content: genes co-expressed with the factor in samples of this tissue

Co-expressed genes (300):
ABCB8 PPP1R16A TMEM129 REPIN1 NAPRT CPTP FBXW5 MAP3K11 OPLAH SLC38A10 ITPK1 SLC4A2 SLC25A10 VPS51 WDR24 EPN1 MGAT4B DUS1L ABHD8 BCKDHA RNPEPL1 CLUH FPGS SDC1 ZBTB7B
OGDH POLRMT MCRIP2 ECSIT TMUB1 DVL1 RAB40C GHDC ZNF598 FAM3A ABCA2 TOM1 GPT ASB13 LRP5 IRF2BP1 BRAT1 MYH14 PNPLA2 SLC66A2 TSNARE1 MRPL4 CLCN7 TUT1 FGFRL1
TPCN1 SLC25A22 HS1BP3 SLC33A2 ASL STARD10 TMEM161A IGSF8 JMJD8 TMEM175 PEPD ATOH8 ENDOG E4F1 ZNF219 AGAP3 GAA RNF126 BRF1 GLI4 ZNF787 SLC26A1 MTG2 SLC27A4 CDIPT
NUBP2 INO80B UQCRC1 INTS1 METRN LRP3 KLF15 ZNF205 PCYT2 PARP10 ACO2 GSDMD SIX5 C8orf82 ABTB2 FASTK ALS2CL MIB2 OGFR RBCK1 RILP WDR81 CLPB PEX14 TELO2
NHERF2 DDRGK1 THEM6 FURIN NDUFV1 COMTD1 LRWD1 LHPP DNAJA3 AGFG2 PEX16 COQ9 KIAA2013 TBL3 CASKIN2 DUS3L PMVK FCSK CHST13 CAPN15 VPS9D1 GTPBP6 C8G ALDH16A1 TNS2
STX10 ZNHIT2 TRMT61A CRAT WDR13 RARRES2 NOL3 KLC4 SIL1 ADCK2 TRMT2A ECI1 RITA1 FAAP100 MACROD1 MED16 IL17RC ADSS1 ZNF444 SNTA1 GPAA1 GPRC5C LTBR RGS14 TYSND1
INO80E AC007325.2 APBA3 CACFD1 DNAJC4 NUDT22 SCRIB LRSAM1 MMP15 COX8A TXNRD2 NLRX1 BAIAP2 MON1A TOLLIP MRPL41 ZNF316 ZFTRAF1 ALDH4A1 NFKBIB THAP7 VAC14 GRINA CEBPA NR1H2
AJM1 MOCS1 SLC12A9 NR2F6 NOC4L PIGO ACBD4 NGEF MRPL12 CC2D1A ZNF467 ACY1 NOXA1 CTSF ISOC2 TPRN VWA1 RCC1L PYCR3 RAP2CP1 CORO1B UCK1 RTKN GLTPD2 TMEM184A
ZNF837 MAP3K10 TRIM47 TYMP CCDC61 PNKD PRODH AP5Z1 NAGLU APC2 POLM C2CD4D ZNF768 TMEM259 HGH1 ADCK5 AMDHD2 ETNK2 CROCC RUSF1 HSF1 GPR137 POR FBRSL1 LYNX1
USP19 AC000095.9 D2HGDH NADK ZNF282 ATG2A TRAP1 CTSD CCDC124 FBXL6 ARMC5 PDXP GALK1 ARHGEF10L TEX264 NCLN MRM1 DGCR2 DOHH MGRN1 LBX2 FOXRED1 COQ8A NRG2 SLC2A4RG
FAM174C USF2 PPP1R35 NFKBIL1 SPR MEN1 KEAP1 C6orf136 PELI3 SELENOO LDHD ABCD1 ZFYVE28 SLC67A1 GAMT HDAC10 ANO8 APEH XAB2 AP1B1 ENGASE IPO13 TMEM38A RFNG AC009237.8
ANXA9 ACTR1B LONP1 TRABD TLE5 PACSIN1 F7 ZFP41 SDSL ZNF696 ZFPM1 REEP6 OCEL1 PC TSC2 MRPL38 SPATC1 PRPF31 POMGNT1 SEPHS2 GUCD1 RP11-927P21.4 SACK1H AIFM2 CD99L2
